Organism: Homo sapiens
Source: Enrichr library Rummagene kinases
Set type: gene sets mined from supplementary tables of open-access papers
Resource: https://rummagene.com/

Genes (88):
SCN9A HIGD1A FRAS1 LIN7A MICALL1 PCMTD2 PABPN1 FAM171A2 ASGR1 RUNX1T1 AR SCRN2 EFS IL6 TMED7 APOL1 CERS4 ANO4 NCKAP5 NTN4 IGF2BP1 GLIS1 ITGA3 XRCC1 EGFL6
CD38 SFRP2 KAZALD1 TMEM165 RNPEP DYNC1I1 GABRE TRIOBP OLFML1 ETS2 SCUBE3 MALT1 LRRC4C ZNF704 SLC16A12 PSPH HOPX H1-3 APOL2 ENPP5 F3 SLC7A2 PCDH9 LARP6 TERF1
TMEM168 PLXDC2 SPOCD1 SFRP4 AGFG2 GNG11 CRISPLD2 ENPP4 STMN2 KCNAB1 SDK1 ACAN IL33R ISM1 IER3IP1 IL17RE IGSF10 TBC1D1 BMI1 TSPAN1 CYP7B1 DUSP2 ACTG2 GRB14 GLYCTK
EPHX2 CLEC3B SIPA1L1 LRFN4 LEP AVPR1A RGS20 TAFA2 KLHL31 HAPLN1 GPM6B TMED7-TICAM2 COMMD3-BMI1

Gene set: PMC6308911-mmc1.xlsx-ENCODE IR IGH NGH-Unnamed 14 INSR
Study: PMC6308911
